Organism: Homo sapiens
Source: Alliance of Genome Resources disease annotations
Evidence codes: IAGP association of genotype and phenotype; IDA direct assay; IEA electronic annotation; IEP expression pattern

Associated genes (10):
- CD46 (CD46 molecule): marker, IEP PMID:23042280
- F2 (coagulation factor II, thrombin): implicated via orthology, IEA based on F2 (Rno)
- F8 (coagulation factor VIII): implicated, IAGP
- FGA (fibrinogen alpha chain): implicated, IAGP PMID:10910940
- HLA-DQA1 (major histocompatibility complex, class II, DQ alpha 1): implicated, IAGP PMID:23454623
- MTHFR (methylenetetrahydrofolate reductase): implicated, IAGP PMID:16570355
- PLG (plasminogen): implicated, IAGP PMID:8392398
- PROC (protein C, inactivator of coagulation factors Va and VIIIa): implicated, IDA PMID:24189967; IAGP PMID:2437584; IAGP PMID:7881411
- SERPINA10 (serpin family A member 10): implicated, IAGP PMID:15461625
- THBD (thrombomodulin): implicated via orthology, IEA based on Thbd (Mmu)

Further genes annotated to more specific terms (22):
- VWF (von Willebrand factor)
- PROS1 (protein S)
- TFPI (tissue factor pathway inhibitor)
- SERPINC1 (serpin family C member 1)
- HRG (histidine rich glycoprotein)
- HABP2 (hyaluronan binding protein 2)
- HLA-DQB1 (major histocompatibility complex, class II, DQ beta 1)
- F5 (coagulation factor V)
- PLAT (plasminogen activator, tissue type)
- F7 (coagulation factor VII)
- CD36 (CD36 molecule (CD36 blood group))
- F13A1 (coagulation factor XIII A chain)
- GP6 (glycoprotein VI platelet)
- IL10 (interleukin 10)
- F3 (coagulation factor III, tissue factor)
- F9 (coagulation factor IX)
- TNF (tumor necrosis factor)
- ELANE (elastase, neutrophil expressed)
- ADAMTS13 (ADAM metallopeptidase with thrombospondin type 1 motif 13)
- SERPIND1 (serpin family D member 1)
- SERPINE1 (serpin family E member 1)
- IL6 (interleukin 6)

Disease: thrombophilia
A blood coagulation disease that is characterized by an increased tendency to form clots.
Identifier: DOID:2452
Synonyms: hypercoagulabilities; hypercoagulability; hypercoagulability state; thrombophilias
Parent terms: is a blood coagulation disease
Child terms with annotated genes: X-linked thrombophilia due to factor IX defect (1); heparin cofactor II deficiency (1); thrombophilia due to activated protein C resistance (2); thrombophilia due to HRG deficiency (1); thrombophilia due to thrombin defect (4); thrombophilia due to thrombomodulin defect (1); thrombotic thrombocytopenic purpura (6); disseminated intravascular coagulation (16); prothrombin deficiency (2); protein S deficiency (2); antithrombin III deficiency (1); protein C deficiency (2)
